# MLL1 complex

Organism: Homo sapiens
Source: Gene Ontology annotations
Aspect: cellular component
Evidence codes: IBA biological aspect of ancestor; IDA direct assay; IEA electronic annotation; IPI physical interaction

A protein complex that can methylate lysine-4 of histone H3. MLL1/MLL is the catalytic methyltransferase subunit, and the complex also contains the core components ASH2L, HCFC1/HCF1 WDR5 and RBBP5.

Genes annotated directly (31):
- ASH2L (ASH2 like, histone lysine methyltransferase complex subunit): part of, IPI PMID:23508102; IEA
- BACC1 (BPTF associated chromatin complex component 1): part of, IDA PMID:15960975; IBA
- CHD8 (chromodomain helicase DNA binding protein 8): part of, IDA PMID:15960975; IBA; IEA
- DPY30 (dpy-30 histone methyltransferase complex regulatory subunit): part of, IPI PMID:23508102
- E2F6 (E2F transcription factor 6): part of, IDA PMID:15960975
- HCFC1 (host cell factor C1): part of, IDA PMID:15960975; IPI PMID:23508102; IEA
- HCFC2 (host cell factor C2): part of, IPI PMID:23508102; IEA
- INO80C (INO80 complex subunit C): part of, IDA PMID:15960975
- KANSL1 (KAT8 regulatory NSL complex subunit 1): part of, IDA PMID:15960975
- KAT8 (lysine acetyltransferase 8): part of, IDA PMID:15960975
- KMT2A (lysine methyltransferase 2A): part of, IDA PMID:15960975; IPI PMID:23508102
- LAS1L (LAS1 like ribosome biogenesis factor): part of, IDA PMID:15960975
- MAX (MYC associated transcriptional regulator X): part of, IDA PMID:15960975
- MCRS1 (microspherule protein 1): part of, IDA PMID:15960975; IEA
- MEN1 (menin 1): part of, IPI PMID:23508102
- MGA (MAX dimerization protein MGA): part of, IDA PMID:15960975; IEA; IBA
- PELP1 (proline, glutamate and leucine rich protein 1): part of, IDA PMID:15960975
- PHF20 (PHD finger protein 20): part of, IDA PMID:15960975; IBA
- PRPF31 (pre-mRNA processing factor 31): part of, IDA PMID:15960975
- RBBP5 (RB binding protein 5, histone lysine methyltransferase complex subunit): part of, IDA PMID:15960975; IPI PMID:23508102
- RNF2 (ring finger protein 2): part of, IDA PMID:15960975
- RUVBL1 (RuvB like AAA ATPase 1): part of, IDA PMID:15960975; IEA
- RUVBL2 (RuvB like AAA ATPase 2): part of, IDA PMID:15960975; IEA
- SENP3 (SUMO specific peptidase 3): part of, IDA PMID:15960975
- TAF1 (TATA-box binding protein associated factor 1): part of, IDA PMID:15960975
- TAF4 (TATA-box binding protein associated factor 4): part of, IDA PMID:15960975
- TAF6 (TATA-box binding protein associated factor 6): part of, IDA PMID:15960975
- TAF7 (TATA-box binding protein associated factor 7): part of, IDA PMID:15960975
- TAF9 (TATA-box binding protein associated factor 9): part of, IDA PMID:15960975
- TEX10 (testis expressed 10): part of, IDA PMID:15960975; IBA
- WDR5 (WD repeat domain 5): part of, IDA PMID:15960975; IPI PMID:23508102

Identifier: GO:0071339
Parent terms: is a MLL1/2 complex
